Kinase: NEK11 (NIMA related kinase 11)
Species: Homo sapiens
Database: KEA3, BioGRID 2021 library
Content: binding partners from BioGRID

Interacting proteins (13):
- APP (amyloid beta precursor protein)
- BLM (BLM RecQ like helicase)
- FKBP5 (FKBP prolyl isomerase 5)
- HADHB (hydroxyacyl-CoA dehydrogenase trifunctional multienzyme complex subunit beta)
- HERC2 (HECT and RLD domain containing E3 ubiquitin protein ligase 2)
- HMGN2 (high mobility group nucleosomal binding domain 2)
- HSP90AA1 (heat shock protein 90 alpha family class A member 1)
- MFHAS1 (multifunctional ROCO family signaling regulator 1)
- MYC (MYC proto-oncogene, bHLH transcription factor)
- TOMM40 (translocase of outer mitochondrial membrane 40)
- TOMM5 (translocase of outer mitochondrial membrane 5)
- VDAC2 (voltage dependent anion channel 2)
- VDAC3 (voltage dependent anion channel 3)
